Natural Killer cell - Respiratory System
Homo sapiens, Enrichr library HuBMAP ASCTplusB augmented 2022

Set type: marker genes of a cell type
Resource: https://hubmapconsortium.github.io/ccf-asct-reporter/

Genes (104):
- ARHGAP9 (Rho GTPase activating protein 9)
- BIN2 (bridging integrator 2)
- C16orf54 (chromosome 16 open reading frame 54)
- C5AR2 (complement C5a receptor 2)
- CCL4 (C-C motif chemokine ligand 4)
- CCL4L2 (C-C motif chemokine ligand 4 like 2)
- CCL5 (C-C motif chemokine ligand 5)
- CCR4 (C-C motif chemokine receptor 4)
- CD2 (CD2 molecule)
- CD244 (CD244 molecule)
- CD247 (CD247 molecule)
- CD300A (CD300a molecule)
- CD3D (CD3 delta subunit of T-cell receptor complex)
- CD3E (CD3 epsilon subunit of T-cell receptor complex)
- CD3G (CD3 gamma subunit of T-cell receptor complex)
- CD48 (CD48 molecule)
- CD52 (CD52 molecule)
- CD53 (CD53 molecule)
- CD84 (CD84 molecule)
- CD8A (CD8 subunit alpha)
- CD8B (CD8 subunit beta)
- CD96 (CD96 molecule)
- CLNK (cytokine dependent hematopoietic cell linker)
- CNR2 (cannabinoid receptor 2)
- CRTAM (cytotoxic and regulatory T cell molecule)
- CST7 (cystatin F)
- CTSW (cathepsin W)
- CXCR3 (C-X-C motif chemokine receptor 3)
- CYTH4 (cytohesin 4)
- CYTIP (cytohesin 1 interacting protein)
- DOK2 (docking protein 2)
- EOMES (eomesodermin)
- FCAR (Fc alpha receptor)
- FCRL6 (Fc receptor like 6)
- GIMAP4 (GTPase, IMAP family member 4)
- GIMAP7 (GTPase, IMAP family member 7)
- GMFG (glia maturation factor gamma)
- GNLY (granulysin)
- GPR171 (G protein-coupled receptor 171)
- GPR65 (G protein-coupled receptor 65)
- GVINP1 (GTPase, very large interferon inducible pseudogene 1)
- GZMA (granzyme A)
- GZMB (granzyme B)
- GZMH (granzyme H)
- GZMK (granzyme K)
- ICOS (inducible T cell costimulator)
- IKZF3 (IKAROS family zinc finger 3)
- IL12RB1 (interleukin 12 receptor subunit beta 1)
- IL18RAP (interleukin 18 receptor accessory protein)
- IL2RB (interleukin 2 receptor subunit beta)
- IL2RG (interleukin 2 receptor subunit gamma)
- IPCEF1 (interaction protein for cytohesin exchange factors 1)
- ITGAL (integrin subunit alpha L)
- ITGB7 (integrin subunit beta 7)
- JAML (junction adhesion molecule like)
- KLRB1 (killer cell lectin like receptor B1)
- KLRD1 (killer cell lectin like receptor D1)
- KLRG1 (killer cell lectin like receptor G1)
- KLRK1 (killer cell lectin like receptor K1)
- LAX1 (lymphocyte transmembrane adaptor 1)
- LY9 (lymphocyte antigen 9)
- NCKAP1L (NCK associated protein 1 like)
- NCR1 (natural cytotoxicity triggering receptor 1)
- NKG7 (natural killer cell granule protein 7)
- NLRC3 (NLR family CARD domain containing 3)
- NMUR1 (neuromedin U receptor 1)
- P2RY10 (P2Y receptor family member 10)
- PARP15 (poly(ADP-ribose) polymerase family member 15)
- PRF1 (perforin 1)
- PTGDR (prostaglandin D2 receptor)
- PTPN7 (protein tyrosine phosphatase non-receptor type 7)
- PTPRC (protein tyrosine phosphatase receptor type C)
- PTPRCAP (protein tyrosine phosphatase receptor type C associated protein)
- PYHIN1 (pyrin and HIN domain family member 1)
- S1PR4 (sphingosine-1-phosphate receptor 4)
- SAMSN1 (SAM domain, SH3 domain and nuclear localization signals 1)
- SASH3 (SAM and SH3 domain containing 3)
- SCML4 (Scm polycomb group protein like 4)
- SH2D1A (SH2 domain containing 1A)
- SIT1 (signaling threshold regulating transmembrane adaptor 1)
- SKAP1 (src kinase associated phosphoprotein 1)
- SLA2 (Src like adaptor 2)
- SLAMF1 (signaling lymphocytic activation molecule family member 1)
- SLAMF6 (SLAM family member 6)
- SLFN12L (schlafen family member 12 like)
- SNX20 (sorting nexin 20)
- SPN (sialophorin)
- TAGAP (T cell activation RhoGTPase activating protein)
- TBX21 (T-box transcription factor 21)
- THEMIS (thymocyte selection associated)
- TIGIT (T cell immunoreceptor with Ig and ITIM domains)
- TNFSF14 (TNF superfamily member 14)
- TRAF3IP3 (TRAF3 interacting protein 3)
- TRAT1 (T cell receptor associated transmembrane adaptor 1)
- TRBC1 (T cell receptor beta constant 1)
- TRDC (T cell receptor delta constant)
- TRGC1 (T cell receptor gamma constant 1)
- TRGC2 (T cell receptor gamma constant 2)
- TYROBP (transmembrane immune signaling adaptor TYROBP)
- ZAP70 (zeta chain of T cell receptor associated protein kinase 70)
- ZBP1 (Z-DNA binding protein 1)
- ZC3H12D (zinc finger CCCH-type containing 12D)
- ZNF683 (zinc finger protein 683)
- ZNF831 (zinc finger protein 831)
